Organism: Rattus norvegicus
Source: Rat Genome Database Pathway Ontology annotations
Evidence codes: ISO sequence orthology

Genes annotated directly: ISO from SMPDB (4):
Dbh, Ddc, Pnmt, Th

Pathway: aromatic L-amino acid decarboxylase deficiency pathway
An autosomal recessive condition resulting from alterations in neurotransmitter metabolism and due to defects in the AADC gene.
Identifier: PW:0002324
Synonyms: aromatic amino acid decarboxylase deficiency pathway
Parent terms: is a inborn error of amino acid metabolism pathway
